Disease: porphyria
Species: Homo sapiens
Database: Rat Genome Database disease ontology annotations
Description: An inherited metabolic disorder that involves certain enzymes in the heme bio-synthetic pathway resulting in the overproduction and accumulation of the porphyrins.
Identifier: DOID:13268
Synonyms: disorder of porphyrin and hem metabolism; disorder of porphyrin metabolism; hematoporphyria; porphyrias; porphyrin disorder; porphyrin disorders
Parent terms: is a inherited metabolic disorder
Child terms with annotated genes: cutaneous porphyria (4); acute porphyria (20); ENCEPHALOPATHY, PORPHYRIA-RELATED (1); Hepatic Porphyrias (20); LEUKOENCEPHALOPATHY, PORPHYRIA-RELATED (1)
Evidence codes: EXP inferred from experiment; IDA direct assay; ISO sequence orthology

Genes annotated directly (3):
- UROD (uroporphyrinogen decarboxylase): ISO PMID:6721832 | severity, ISO PMID:3596746
- ALAS1 (5'-aminolevulinate synthase 1): EXP from CTD PMID:9222176; ISO PMID:7547054
- EPO (erythropoietin): IDA PMID:17435269

Further genes annotated to more specific terms (21):
CPOX, HFE, CYP1A1, ALAD, BTC, ACO2, G6PD, AREG, NDC1, CYP1A2, GATA1, EREG, HMBS, FECH, PPOX, UROS, ABCB6, CLPX, ABCG2, ALAS2, GSTM1
